# cruzi

Organism: Homo sapiens
Source: Harmonizome dataset GeneRIF Biological Term Annotations
Set type: biological term
Association: gene-biological term associations from literature-supported statements describing functions of genes
Measurement: association by literature curation

Genes (30):
- AHCY (adenosylhomocysteinase)
- AKT1 (AKT serine/threonine kinase 1)
- CTLA4 (cytotoxic T-lymphocyte associated protein 4)
- CXCL8 (C-X-C motif chemokine ligand 8)
- DEFA1 (defensin alpha 1)
- EGF (epidermal growth factor)
- FN1 (fibronectin 1)
- IL1B (interleukin 1 beta)
- IL1RN (interleukin 1 receptor antagonist)
- IL4 (interleukin 4)
- KRT18 (keratin 18)
- LGALS3 (galectin 3)
- LILRB1 (leukocyte immunoglobulin like receptor B1)
- MAPK1 (mitogen-activated protein kinase 1)
- MAPK3 (mitogen-activated protein kinase 3)
- MIF (macrophage migration inhibitory factor)
- MMP2 (matrix metallopeptidase 2)
- MMP9 (matrix metallopeptidase 9)
- MTOR (mechanistic target of rapamycin kinase)
- NFKB1 (nuclear factor kappa B subunit 1)
- NPPB (natriuretic peptide B)
- NTRK3 (neurotrophic receptor tyrosine kinase 3)
- PARG (poly(ADP-ribose) glycohydrolase)
- PARP1 (poly(ADP-ribose) polymerase 1)
- RELA (RELA proto-oncogene, NF-kB subunit)
- SF3B1 (splicing factor 3b subunit 1)
- TGFB1 (transforming growth factor beta 1)
- TLR2 (toll like receptor 2)
- TLR9 (toll like receptor 9)
- TNF (tumor necrosis factor)
